Organism: Homo sapiens
Source: singleCellBase
Tissue: Blood

Markers, PMID 31270458 (1):
- CD52 (CD52 molecule)

Cell type: Imp1, Blood
Papers: Somatic mutations and cell identity linked by Genotyping of Transcriptomes
